Organism: Xenopus laevis
Source: Gene Ontology annotations
Aspect: biological process
Evidence codes: IEA electronic annotation

Genes annotated directly (1):
- tkfc.S (triokinase/FMN cyclase S homeolog): acts upstream of or within, IEA

Further genes annotated to more specific terms (4):
- gk.L
- gk.S
- gk5.L
- pgp.L (phosphoglycolate phosphatase L homeolog)

GO term: glycerol metabolic process
The chemical reactions and pathways involving glycerol, 1,2,3-propanetriol, a sweet, hygroscopic, viscous liquid, widely distributed in nature as a constituent of many lipids.
Identifier: GO:0006071
Synonyms: glycerol metabolism
Parent terms: is a carbohydrate metabolic process; is a polyol metabolic process
Child terms with annotated genes: glycerol biosynthetic process (1); glycerol catabolic process (3)
